Organism: Drosophila melanogaster
Source: FlyEnrichr library GO Biological Process 2018
Set type: genes annotated to a Gene Ontology biological process

Genes (12):
kat80, flr, psidin, Klp67A, atl, stai, Klp10A, Kat60, tsr, Usp5, twf, Mical

Set: protein depolymerization (GO:0051261)
